GO0031419 cobalamin binding
Mus musculus, miEAA, miRWalk GO mature

microRNAs (9):
mmu-miR-122-5p, mmu-miR-124-3p, mmu-miR-149-5p, mmu-miR-15a-5p, mmu-miR-17-5p, mmu-miR-26a-5p, mmu-miR-324-3p, mmu-miR-541-5p, mmu-miR-9-5p
